Organism: Canis lupus familiaris
Source: Gene Ontology annotations
Aspect: molecular function
Evidence codes: IBA biological aspect of ancestor; IEA electronic annotation

Genes annotated directly (6):
- SMTNL1 (smoothelin like 1): enables, IEA
- TNNT3 (troponin T3, fast skeletal type): enables, IBA; IEA
- PYCARD (PYD and CARD domain containing): enables, IEA
- TMOD3 (tropomodulin 3): enables, IEA
- TNNT1 (troponin T1, slow skeletal type): enables, IBA; IEA
- TNNT2 (troponin T2, cardiac type): enables, IBA; IEA

Genes annotated directly: enables, IEA; IBA (5):
LMOD3, LMOD1, LMOD2, TMOD4, TMOD1

GO term: tropomyosin binding
Binding to tropomyosin, a protein associated with actin filaments both in cytoplasm and, in association with troponin, in the thin filament of striated muscle.
Identifier: GO:0005523
Parent terms: is a cytoskeletal protein binding
